GO term: BMP receptor binding
Species: Drosophila melanogaster
Database: Gene Ontology annotations
Description: Binding to a BMP receptor.
Identifier: GO:0070700
Synonyms: bone morphogenetic protein receptor binding
Parent terms: is a transmembrane receptor protein serine/threonine kinase binding
Aspect: molecular function
Evidence codes: IPI physical interaction

Genes annotated directly (3):
- Dad (Daughters against dpp): enables, IPI with sax PMID:18588885; IPI with tkv PMID:18588885; IPI with tkv (part of negative regulation of BMP signaling pathway; directly negatively regulates co-SMAD binding) PMID:18588885
- cv-2 (crossveinless 2): enables, IPI with tkv PMID:18539121
- dpp (decapentaplegic): enables, IPI with tkv PMID:8044838
